Organism: Homo sapiens
Source: ChEA3 tissue library, hematopoietic
Content: genes co-expressed with the factor in samples of this tissue

Co-expressed genes (300):
EYA2, RP3-378P9.1, RBMY2AP, MRPS5P4, AC016694.2, RP11-638D14.1, HSPD1P21, OR52S1P, RBMY2CP, RBMY2DP, OR5M7P, KRTAP3-2, DNAJC19P3, RP11-332E19.1, RP11-52M17.1, RP11-468N14.5, RP3-422G23.3, OR2A25, SLC25A51P1, AC005626.3, OR10S1, CDRT15P5, CTD-2218K11.3, RP11-521F1.1, RP11-79J24.1,
RP11-642E20.3, TOMM22P2, NUTF2P4, FAM181A, RP11-583F24.7, ZNF277, RP5-878I13.2, MTCO3P1, OR2W5, IMMP1LP2, HMGN2P18, RP11-339A11.3, RP13-526J3.1, CYCTP, RP11-332P22.2, KLHL41, RP11-638L3.2, RP5-984P4.1, HSPE1P13, IGHVII-30-1, TFAP2D, RP11-64C12.7, OR2I1, REG3A, RAX,
OR5G5P, RP11-184C23.4, RP11-718L23.1, OR5H8, RP11-533K9.3, NNAT, PHB1P17, PCMTD1P3, KRT76, NOPCHAP1, C3orf22, BTBD16, DEFA10P, RP11-618I10.2, GGT2P, CABS1, OR5H7P, RP11-534I8.1, AC126365.1, ENPP7P4, ZSWIM5P2, OR13C7, MAS1LP2, CH17-64J14.4, KIF2B,
RPAP2, MTCO2P31, ENPP7P8, AGAP10P, PRSS58, SYNPR, RP11-349A22.2, RP11-89A16.1, ZNF471, ARB2BP, PLEKHD1, SLC25A1P3, SLC25A52, RP11-812E19.13, RGSL1, CCDC13, IKBIP, SMIM12P1, ADH1B, GUCY2C, RP11-316E14.2, FRK, CTD-2272G21.3, RP11-65B23.3, ASS1P11,
KCNV1, AGAP7P, PPP2R2B, FGD4, EMID1, AGAP12P, CSMD2, MYOM3, RP11-505O17.1, SLC17A1, OR5D3, TRHDE, PMS1, AC008132.14, OR6P1, FERMT2, FAM228B, KIAA1328, Z95704.3, RP11-730A19.5, SLC35F4, AKR1B15, FAM47E-STBD1, USP17L16P, SHC4,
LRAT, MRPS5, RP11-56O18.1, ZNF571, RNF157, ARHGAP42P3, SRRM4, NEB, KNG1, RP11-536C10.3, CACNA1D, NME7, TNFRSF19, TRGVB, IMMTP1, PDE6A, CYP3A5, ZNF429, OSCAR, CTD-2128F4.1, LTO1, GRAMD4P2, NPY4R, NR1I3, MIPOL1,
RP11-56H16.1, NAIP, AMN1, OR2A41P, CC2D2A, RP11-435I10.5, PON3, RDH16, NUBPL, HELQ, TFPI, KRTAP21-1, NECTIN4-AS1, SYTL2, TPH2, TOPORSLP, RP11-96C23.11, MTERF1, EIF4A1P1, RP11-402K9.1, CCDC90B, ADAMTSL3, MFSD6L, H6PD, OR11H6,
CMC2, ENPP6, INTU, CHAF1B, IGHVII-30-43, KIFC3, NEGR1, CYP4F11, FEM1AP4, OR52J1P, PATE4, RP11-983G14.5, TANC2, AAK1, NPY4R2, FGGY, C9orf152, RP11-241F15.9, RP11-492I2.1, IL10, C2orf81, RNASE9, SSTR2, BRD10, STK31,
MPP4, NBPF15, KB-1247B1.1, PEX26, TRIM4, BEAN1, RP11-1081L13.5, CTPS2, FAM151A, AL049794.1, GALNTL5, ZNF554, DCP1A, ASB3, FGF13, SCD5, SLC9A4, RP3-445O10.1, IL1RAP, CASP16P, COMMD10, VGLL3, P3H4, HTN1, ERAP1,
AKR1C4, SLC27A5, PDE11A, CHST12, DDI1, ZSWIM5, LRRC57, POU2AF1, SLC14A2, RP11-640M9.4, SHFL, HMCN2, MARCHF1, SCNN1A, GINS3, SLFN12L, FXR2, OR52Y1P, BICRA, DOCK11, MYORG, PDGFC, SULT1B1, WNT9B, MTCO1P51,
ABAT, MYH13, HMGB3P13, RP11-692E14.1, STOML1, TTI2, GSTO2, RP11-177B4.1, SMIM12, CSPG4P12, ANKFN1, KLRD1, BOD1P1, C4orf17, COPS7B, HYAL4, RPP14, DCTN3, CCBE1, MARK2P10, LHX9, DGKB, TNFRSF9, TIAM1, CYP2U1,
SLC35G5, RPL19P18, RPUSD4, ERBB2, AAMDC, USP17L20, ACSM2B, RMDN1, ZNF620, KB-1980E6.2, CTD-2144E22.11, EYA4, RP11-286N22.8, NXN, GPR137C, CCDC30, CDC14C, ATP10B, HNF4GP1, RP6-218J18.2, DSG3, CCDC122, RP11-768G3.1, FAM114A1, TTC7B

Transcription factor: NPAS3 (neuronal PAS domain protein 3)
